Organism: Homo sapiens
Source: Enrichr library Reactome 2022
Set type: genes taking part in a curated pathway
Resource: https://reactome.org/download-data

Genes (41):
ITGAV, LAMB1, ITGB5, CASK, LAMC1, TTR, LAMB3, LAMA4, PRKCA, THBS1, DMD, LAMC2, HSPG2, TNNI3, SDC4, SDC1, PDGFA, ITGA6, TGFB1, DDR2, ITGB1, LAMC3, DAG1, LAMA5, LAMA2,
PDGFB, ITGB4, ITGB3, NRXN1, VTN, TRAPPC4, FGF13, AGRN, SDC3, LAMA1, ACTN1, NTN4, DDR1, LMNB2, ITGA2, SDC2

Gene set: Non-integrin membrane-ECM Interactions R-HSA-3000171
